Organism: Homo sapiens
Source: DISEASES (Jensen lab), knowledge channel; confidence from 1 to 5

Genes annotated directly (1):
- PANK2 (pantothenate kinase 2): confidence 5, MedlinePlus

Term: ICD10:G230
